Organism: Caenorhabditis elegans
Source: Alliance of Genome Resources disease annotations
Evidence codes: IEA electronic annotation

Associated genes (3):
- mlt-11 (Papilin): implicated via orthology, IEA based on TFPI (Hsa)
- tag-290 (BPTI/Kunitz inhibitor domain-containing protein): implicated via orthology, IEA based on TFPI (Hsa)
- Y55F3BR.2 (BPTI/Kunitz inhibitor domain-containing protein;EB domain-containing protein): implicated via orthology, IEA based on TFPI (Hsa)

Disease: protein S deficiency
A thrombophilia that is characterized by increased risk of developing abnormal blood clots.
Identifier: DOID:2451
Synonyms: hereditary thrombophilia due to protein S deficiency; protein S deficiencies; protein S deficiency disease
Parent terms: is a thrombophilia; is a blood protein disease
